Gene list: exocrine pancreas development
Species: Danio rerio
Database: FishEnrichr library Phenotype GeneRIF Predicted zscore
Set type: genes predicted for the term from their co-expression with genes already linked to it

Genes (84):
- adgra2 (adhesion G protein-coupled receptor A2)
- agt (angiotensinogen)
- ajuba (ajuba LIM protein)
- aldh1a2 (aldehyde dehydrogenase 1 family, member A2)
- angptl2b (angiopoietin like 2b)
- angptl6 (angiopoietin like 6)
- anxa4 (annexin A4)
- apoc1 (apolipoprotein C1)
- aqp8a.1 (aquaporin 8a, tandem duplicate 1)
- ar (androgen receptor)
- bmp2a (bone morphogenetic protein 2a)
- cat (catalase)
- cav1 (caveolin 1)
- cd2ap (CD2 associated protein)
- cdh5 (cadherin 5)
- cdo1 (cysteine dioxygenase, type I)
- cemip2 (cell migration inducing hyaluronidase 2)
- cldn15lb (claudin 15-like b)
- cobl (cordon-bleu WH2 repeat protein)
- creb3l2 (cAMP responsive element binding protein 3 like 2)
- cxadr (CXADR cell adhesion molecule)
- cyp3a65 (cytochrome P450, family 3, subfamily A, polypeptide 65)
- dhh (desert hedgehog signaling molecule)
- dhrs9 (dehydrogenase/reductase 9)
- dio1 (iodothyronine deiodinase 1)
- dio2 (iodothyronine deiodinase 2)
- dlc (deltaC)
- dock1 (dedicator of cytokinesis 1)
- eepd1 (endonuclease/exonuclease/phosphatase family domain containing 1)
- ehd1b (EH domain containing 1b)
- enc3 (ectodermal-neural cortex 3)
- ephb4b (eph receptor B4b)
- erbb3b (erb-b2 receptor tyrosine kinase 3b)
- esr2b (estrogen receptor 2b)
- f10 (coagulation factor X)
- fgf19 (fibroblast growth factor 19)
- flii (FLII actin remodeling protein)
- flt1 (fms related receptor tyrosine kinase 1)
- flt4 (fms related receptor tyrosine kinase 4)
- fn1b (fibronectin 1b)
- foxa2 (forkhead box A2)
- furina (furin, paired basic amino acid cleaving enzyme a)
- gamt (guanidinoacetate N-methyltransferase)
- gas6 (growth arrest specific 6)
- gpx4a (glutathione peroxidase 4a)
- hamp (hepcidin antimicrobial peptide)
- heg1 (heart development protein with EGF like domains 1)
- hsd17b4 (hydroxysteroid 17-beta dehydrogenase 4)
- igf1 (insulin like growth factor 1)
- igf2b (insulin like growth factor 2b)
- ihha (Indian hedgehog signaling molecule a)
- kdr (kinase insert domain receptor (a type III receptor tyrosine kinase))
- kdrl (kinase insert domain receptor like)
- leg1.2 (liver-enriched gene 1, tandem duplicate 2)
- lrp5 (low density lipoprotein receptor-related protein 5)
- met (MET proto-oncogene, receptor tyrosine kinase)
- myo1b (myosin IB)
- myo1cb (myosin Ic, paralog b)
- myo5b (myosin VB)
- notch1b (notch receptor 1b)
- osbpl2b (oxysterol binding protein-like 2b)
- pkp2 (plakophilin 2)
- pllp (plasmolipin)
- plxnb2a.1 (plexin b2a, tandem duplicate 1)
- rbp4 (retinol binding protein 4, plasma)
- rdh1 (retinol dehydrogenase 1)
- rhoua (ras homolog family member Ua)
- rock2a (rho-associated, coiled-coil containing protein kinase 2a)
- sdc2 (syndecan 2)
- sele (selectin E)
- shbg (sex hormone-binding globulin)
- slc26a2 (solute carrier family 26 member 2)
- slc2a2 (solute carrier family 2 member 2)
- slco1d1 (solute carrier organic anion transporter family, member 1D1)
- soat2 (sterol O-acyltransferase 2)
- sox18 (SRY-box transcription factor 18)
- spns2 (SPNS lysolipid transporter 2, sphingosine-1-phosphate)
- st3gal7 (ST3 beta-galactoside alpha-2,3-sialyltransferase 7)
- tm4sf4 (transmembrane 4 L six family member 4)
- tm4sf5 (transmembrane 4 L six family member 5)
- trpv4 (transient receptor potential cation channel, subfamily V, member 4)
- ttpa (tocopherol (alpha) transfer protein)
- vclb (vinculin b)
- yap1 (Yes1 associated transcriptional regulator)
